Structure: visceral epithelium of s-shaped body
Species: Mus musculus
Database: Alliance of Genome Resources curated wild-type expression
Identifier: EMAPA:27766
Parent terms: is a metanephros visceral epithelium; part of proximal segment of s-shaped body
Aspect: anatomical structure

Genes expressed here (12):
- Baz2a (bromodomain adjacent to zinc finger domain, 2A): (TS23, RNA in situ)
- Cdh4 (cadherin 4): (TS23, RNA in situ); (TS27, RNA in situ)
- Cyp1b1 (cytochrome P450, family 1, subfamily b, polypeptide 1): (TS23, RNA in situ)
- Dpf3 (double PHD fingers 3): (TS23, RNA in situ)
- Elavl1 (ELAV like RNA binding protein 1): (TS23, RNA in situ)
- Gpr176 (G protein-coupled receptor 176): (TS23, RNA in situ)
- Lhx1 (LIM homeobox protein 1): (TS23, RNA in situ)
- Mafb (MAF bZIP transcription factor B): (TS27, RNA in situ)
- Pax8 (paired box 8): (TS23, RNA in situ)
- Sema5a (sema domain, seven thrombospondin repeats (type 1 and type 1-like), transmembrane domain (TM) and short cytoplasmic domain, (semaphorin) 5A): (TS23, RNA in situ)
- Tes (testin LIM domain protein): (TS23, RNA in situ)
- Wt1 (WT1 transcription factor): (TS27, RNA in situ); (TS23, immunohistochemistry); 2 more
